ALDH4A1 (Homo sapiens): relations recorded in curated interaction databases

ALDH4A1 interacts with ACO2 (BioGRID) [PMID 31536960]; ACSM5 (BioGRID) [PMID 33961781]; ADH5 (BioGRID) [PMID 26344197, 35831314]; AHCY (BioGRID) [PMID 26344197]; AK4 (BioGRID) [PMID 33961781]; ALDH6A1 (BioGRID) [PMID 26344197]; ALDH7A1 (BioGRID) [PMID 35831314]; ANXA11 (BioGRID) [PMID 35831314]; APP (BioGRID) [PMID 21832049]; ARG1 (BioGRID) [PMID 21988832]; ARRB1 (IntAct/BioGRID) [PMID 28514442, 33961781]; AUH (BioGRID) [PMID 32877691]; C1QBP (BioGRID) [PMID 32877691]; CCR1 (BioGRID) [PMID 33961781]; CFL1 (BioGRID) [PMID 26344197]; CFL2 (BioGRID) [PMID 26344197]; CLIC1 (BioGRID) [PMID 31536960]; CLIC4 (BioGRID) [PMID 31536960]; CLPP (IntAct/BioGRID) [PMID 26058080, 31056398, 32628020]; COX4I1 (BioGRID) [PMID 31536960]; CRYZ (BioGRID) [PMID 31536960]; CS (BioGRID) [PMID 32877691]; DCXR (BioGRID) [PMID 35831314]; DSTN (BioGRID) [PMID 26344197, 31536960]; ENO1 (BioGRID) [PMID 26344197].
ALDH4A1 interacts with ENO3 (BioGRID) [PMID 26344197]; ESD (BioGRID) [PMID 26344197]; FABP3 (BioGRID) [PMID 31536960]; FAHD1 (BioGRID) [PMID 33961781]; FFAR1 (BioGRID) [PMID 33961781]; FKBP1A (BioGRID) [PMID 35831314]; FXN (BioGRID) [PMID 31536960]; GATD3 (BioGRID) [PMID 31536960, 32877691]; GLRX5 (BioGRID) [PMID 31536960]; GOT1 (BioGRID) [PMID 26344197]; GOT2 (BioGRID) [PMID 35831314]; GPI (BioGRID) [PMID 26344197]; GPR45 (BioGRID) [PMID 33961781]; GSTP1 (BioGRID) [PMID 31536960]; HDAC6 (BioGRID) [PMID 35676659]; HINT2 (BioGRID) [PMID 32877691]; HMGCL (BioGRID) [PMID 31536960]; IDH2 (BioGRID) [PMID 31536960]; INHBA (BioGRID) [PMID 31536960]; ISG15 (BioGRID) [PMID 35831314]; LAP3 (BioGRID) [PMID 31536960]; LDHA (BioGRID) [PMID 26344197]; LDHAL6A (BioGRID) [PMID 26344197]; LDHAL6B (BioGRID) [PMID 26344197]; LDHB (BioGRID) [PMID 26344197].
ALDH4A1 interacts with LRRC46 (BioGRID) [PMID 33961781]; LYPLAL1 (BioGRID) [PMID 31536960, 35831314]; MALSU1 (BioGRID) [PMID 33961781]; MAPT (IntAct) [PMID 35063084]; MDH2 (BioGRID) [PMID 32877691]; METTL17 (BioGRID) [PMID 32877691]; MGST3 (IntAct) [PMID 29568061]; MPST (BioGRID) [PMID 31536960]; MRM1 (BioGRID) [PMID 29568061]; MRM2 (BioGRID) [PMID 33961781]; MSRB2 (BioGRID) [PMID 31536960]; MTPN (BioGRID) [PMID 31536960]; MTRES1 (BioGRID) [PMID 32877691]; MTRF1L (BioGRID) [PMID 32877691]; NIT2 (BioGRID) [PMID 35831314]; NR2C2 (BioGRID) [PMID 30463901]; OGT (BioGRID) [PMID 32994395]; OIT3 (BioGRID) [PMID 33961781]; OR2A4 (BioGRID) [PMID 33961781]; PDK1 (IntAct/BioGRID) [PMID 29568061]; PGM2 (BioGRID) [PMID 26344197]; PMM2 (BioGRID) [PMID 35831314]; PMPCA (BioGRID) [PMID 31536960, 32877691]; PMPCB (BioGRID) [PMID 32877691]; PPIL1 (BioGRID) [PMID 35831314].
ALDH4A1 interacts with PRKN (BioGRID) [PMID 35509820]; PTRHD1 (BioGRID) [PMID 31536960]; PYCR1 (BioGRID) [PMID 33961781]; QRSL1 (BioGRID) [PMID 33961781]; RAB33A (BioGRID) [PMID 33961781]; RBBP4 (IntAct) [PMID 32814053]; RIDA (BioGRID) [PMID 35831314]; SEC14L2 (BioGRID) [PMID 35831314]; SELENBP1 (BioGRID) [PMID 35831314]; SOD2 (BioGRID) [PMID 26344197]; SSBP1 (BioGRID) [PMID 32877691]; STK16 (BioGRID) [PMID 33961781]; TACO1 (BioGRID) [PMID 32877691]; TBCA (BioGRID) [PMID 31536960]; TBRG4 (BioGRID) [PMID 32877691]; TKT (BioGRID) [PMID 26344197]; TMEM184A (IntAct/BioGRID) [PMID 28514442, 33961781]; TRIM28 (BioGRID) [PMID 29955894]; TRIM67 (BioGRID) [PMID 36215168]; TRMT61B (IntAct/BioGRID) [PMID 29568061]; TRUB2 (BioGRID) [PMID 32877691]; TSFM (BioGRID) [PMID 32877691]; TST (BioGRID) [PMID 31536960]; TUFM (BioGRID) [PMID 32877691]; WDR5 (BioGRID) [PMID 33022573].
ALDH4A1 interacts with YARS2 (BioGRID) [PMID 33961781]; ZRANB1 (BioGRID) [PMID 35944360].